# larval MP3 neuron

Organism: Drosophila melanogaster
Source: Alliance of Genome Resources curated wild-type expression

Larval neuron that develops from the MP3 precursor. There are two of these per segment, H-cell and H-cell sib, both are unpaired cells found at the ventral midline (Bossing and Technau, 1994; Kearney et al., 2004; Wheeler et al., 2016).

Genes expressed here (2):
- l(1)sc (lethal of scute): (embryonic stage 11, immunohistochemistry) PMID:21558367; (embryonic stage 10, immunohistochemistry) PMID:21558367
- per (period): (embryonic stage 17, in situ reporter) PMID:20558325; (embryonic stage 16, immunohistochemistry) PMID:20558325; 1 more

Further genes annotated to more specific terms (20):
- tup (tailup)
- Dh31-R (Diuretic hormone 31 Receptor)
- DAT (Dopamine transporter)
- 5-HT1A (5-hydroxytryptamine (serotonin) receptor 1A)
- pdm2 (POU domain protein 2)
- sim (single-minded)
- VGlut (Vesicular glutamate transporter)
- B-H1 (BarH1)
- SoxN (SoxNeuro)
- sc (scute)
- SNF4Agamma (SNF4/AMP-activated protein kinase gamma subunit)
- NPFR (Neuropeptide F receptor)
- nub (nubbin)
- ple (pale)
- fkh (fork head)
- elav (embryonic lethal abnormal vision)
- Vmat (Vesicular monoamine transporter)
- GluRIA (Glutamate receptor IA)
- HLH3B (Helix loop helix protein 3B)
- Dh44-R1 (Diuretic hormone 44 receptor 1)

Identifier: FBbt:00001604
Synonyms: MP3 cell; UMI interneuron; unpaired median interneuron
Parent terms: is a larval interneuron; is a primary interneuron; is a larval ventral midline neuron
Child terms with annotated genes: larval H-cell (17); larval H-cell sib (15)
